Organism: Arabidopsis thaliana
Source: AGRIS AtRegNet (part 3 of 4)

DAP-seq targets, PMID 27203113, continued:
AT4G09770, AT4G09880, AT4G09890, AT4G09950, AT4G09965, AT4G10030, AT4G10050, AT4G10060, AT4G10112, AT4G10150, AT4G10190, AT4G10201, AT4G10220, AT4G10265, AT4G10270, AT4G10290, AT4G10360, AT4G10370, AT4G10390, AT4G10480, AT4G10490, AT4G10500, AT4G10507, AT4G10530, AT4G10613,
AT4G10630, AT4G10650, AT4G10655, AT4G10680, AT4G10695, AT4G10845, AT4G10890, AT4G10895, AT4G11030, AT4G11040, AT4G11120, AT4G11160, AT4G11170, AT4G11175, AT4G11190, AT4G11200, AT4G11210, AT4G11211, AT4G11290, AT4G11300, AT4G11310, AT4G11320, AT4G11340, AT4G11390, AT4G11400,
AT4G11440, AT4G11450, AT4G11560, AT4G11630, AT4G11655, AT4G11680, AT4G11790, AT4G11810, AT4G11876, AT4G11910, AT4G11940, AT4G11950, AT4G11990, AT4G12050, AT4G12060, AT4G12090, AT4G12100, AT4G12115, AT4G12140, AT4G12190, AT4G12210, AT4G12240, AT4G12260, AT4G12275, AT4G12280,
AT4G12334, AT4G12360, AT4G12405, AT4G12410, AT4G12426, AT4G12432, AT4G12450, AT4G12490, AT4G12510, AT4G12520, AT4G12580, AT4G12750, AT4G12790, AT4G12810, AT4G12820, AT4G12830, AT4G12917, AT4G12950, AT4G12980, AT4G13030, AT4G13040, AT4G13100, AT4G13200, AT4G13210, AT4G13263,
AT4G13264, AT4G13266, AT4G13400, AT4G13450, AT4G13455, AT4G13470, AT4G13500, AT4G13505, AT4G13530, AT4G13572, AT4G13580, AT4G13590, AT4G13600, AT4G13611, AT4G13615, AT4G13620, AT4G13650, AT4G13690, AT4G13710, AT4G13720, AT4G13918, AT4G13960, AT4G13990, AT4G13992, AT4G14020,
AT4G14060, AT4G14096, AT4G14160, AT4G14200, AT4G14250, AT4G14290, AT4G14301, AT4G14330, AT4G14345, AT4G14358, AT4G14380, AT4G14403, AT4G14420, AT4G14470, AT4G14530, AT4G14548, AT4G14615, AT4G14620, AT4G14622, AT4G14650, AT4G14661, AT4G14730, AT4G14740, AT4G14746, AT4G14819,
AT4G14820, AT4G14900, AT4G14920, AT4G14980, AT4G14990, AT4G15020, AT4G15050, AT4G15053, AT4G15061, AT4G15080, AT4G15120, AT4G15160, AT4G15240, AT4G15242, AT4G15270, AT4G15390, AT4G15420, AT4G15430, AT4G15610, AT4G15620, AT4G15650, AT4G15660, AT4G15670, AT4G15680, AT4G15690,
AT4G15700, AT4G15715, AT4G15720, AT4G15730, AT4G15750, AT4G15830, AT4G15953, AT4G15970, AT4G15975, AT4G15980, AT4G15990, AT4G16000, AT4G16008, AT4G16024, AT4G16040, AT4G16050, AT4G16090, AT4G16100, AT4G16105, AT4G16140, AT4G16150, AT4G16162, AT4G16180, AT4G16200, AT4G16240,
AT4G16330, AT4G16380, AT4G16410, AT4G16444, AT4G16447, AT4G16460, AT4G16490, AT4G16500, AT4G16540, AT4G16560, AT4G16563, AT4G16580, AT4G16610, AT4G16640, AT4G16660, AT4G16720, AT4G16745, AT4G16748, AT4G16750, AT4G16765, AT4G16770, AT4G16807, AT4G16830, AT4G16850, AT4G16920,
AT4G17080, AT4G17100, AT4G17140, AT4G17150, AT4G17240, AT4G17310, AT4G17350, AT4G17360, AT4G17370, AT4G17410, AT4G17505, AT4G17565, AT4G17590, AT4G17620, AT4G17660, AT4G17670, AT4G17690, AT4G17700, AT4G17720, AT4G17780, AT4G17800, AT4G17810, AT4G17900, AT4G17915, AT4G17940,
AT4G17960, AT4G17990, AT4G18030, AT4G18150, AT4G18180, AT4G18250, AT4G18260, AT4G18282, AT4G18335, AT4G18340, AT4G18380, AT4G18400, AT4G18422, AT4G18425, AT4G18500, AT4G18530, AT4G18570, AT4G18580, AT4G18596, AT4G18630, AT4G18660, AT4G18720, AT4G18810, AT4G18815, AT4G18820,
AT4G18823, AT4G18840, AT4G18850, AT4G18900, AT4G18950, AT4G18975, AT4G19060, AT4G19160, AT4G19180, AT4G19200, AT4G19220, AT4G19380, AT4G19400, AT4G19410, AT4G19420, AT4G19430, AT4G19440, AT4G19450, AT4G19460, AT4G19500, AT4G19510, AT4G19520, AT4G19530, AT4G19570, AT4G19590,
AT4G19670, AT4G19730, AT4G19740, AT4G19750, AT4G19760, AT4G19780, AT4G19829, AT4G19925, AT4G19930, AT4G19940, AT4G19950, AT4G20040, AT4G20095, AT4G20210, AT4G20230, AT4G20310, AT4G20320, AT4G20730, AT4G20760, AT4G20790, AT4G20800, AT4G20840, AT4G20930, AT4G20970, AT4G21020,
AT4G21215, AT4G21240, AT4G21310, AT4G21360, AT4G21363, AT4G21366, AT4G21420, AT4G21437, AT4G21450, AT4G21500, AT4G21605, AT4G21660, AT4G21700, AT4G21740, AT4G21745, AT4G21895, AT4G21910, AT4G21920, AT4G21950, AT4G21970, AT4G22060, AT4G22120, AT4G22160, AT4G22170, AT4G22212,
AT4G22217, AT4G22250, AT4G22280, AT4G22290, AT4G22310, AT4G22360, AT4G22440, AT4G22485, AT4G22490, AT4G22513, AT4G22520, AT4G22545, AT4G22580, AT4G22592, AT4G22620, AT4G22730, AT4G22758, AT4G22760, AT4G22770, AT4G22785, AT4G22790, AT4G22860, AT4G22960, AT4G22980, AT4G22990,
AT4G23000, AT4G23040, AT4G23080, AT4G23110, AT4G23120, AT4G23340, AT4G23350, AT4G23370, AT4G23380, AT4G23390, AT4G23440, AT4G23520, AT4G23530, AT4G23670, AT4G23680, AT4G23720, AT4G23740, AT4G23770, AT4G23840, AT4G23860, AT4G23870, AT4G23895, AT4G23970, AT4G24015, AT4G24025,
AT4G24050, AT4G24060, AT4G24175, AT4G24290, AT4G24420, AT4G24550, AT4G24610, AT4G24710, AT4G24780, AT4G24790, AT4G24805, AT4G24840, AT4G24860, AT4G24910, AT4G24970, AT4G24973, AT4G25030, AT4G25170, AT4G25225, AT4G25310, AT4G25400, AT4G25410, AT4G25610, AT4G25620, AT4G25690,
AT4G25790, AT4G25835, AT4G25870, AT4G25885, AT4G25980, AT4G26020, AT4G26030, AT4G26040, AT4G26060, AT4G26120, AT4G26130, AT4G26280, AT4G26400, AT4G26483, AT4G26490, AT4G26550, AT4G26580, AT4G26620, AT4G26630, AT4G26660, AT4G26675, AT4G26701, AT4G26710, AT4G26910, AT4G26940,
AT4G26950, AT4G26980, AT4G26990, AT4G27220, AT4G27240, AT4G27250, AT4G27340, AT4G27350, AT4G27415, AT4G27435, AT4G27450, AT4G27510, AT4G27560, AT4G27590, AT4G27595, AT4G27740, AT4G27810, AT4G27870, AT4G27880, AT4G27890, AT4G27900, AT4G27980, AT4G28100, AT4G28150, AT4G28290,
AT4G28300, AT4G28330, AT4G28400, AT4G28410, AT4G28564, AT4G28650, AT4G28775, AT4G28800, AT4G28811, AT4G28815, AT4G28840, AT4G28930, AT4G28940, AT4G29000, AT4G29035, AT4G29090, AT4G29100, AT4G29103, AT4G29110, AT4G29200, AT4G29240, AT4G29360, AT4G29550, AT4G29600, AT4G29630,
AT4G29650, AT4G29654, AT4G29680, AT4G29710, AT4G29770, AT4G29790, AT4G29920, AT4G29930, AT4G29950, AT4G29980, AT4G30020, AT4G30040, AT4G30150, AT4G30170, AT4G30180, AT4G30250, AT4G30260, AT4G30310, AT4G30330, AT4G30350, AT4G30400, AT4G30470, AT4G30500, AT4G30600, AT4G30630,
AT4G30690, AT4G30770, AT4G30790, AT4G30825, AT4G30940, AT4G30990, AT4G31000, AT4G31010, AT4G31030, AT4G31100, AT4G31110, AT4G31115, AT4G31140, AT4G31240, AT4G31248, AT4G31280, AT4G31290, AT4G31351, AT4G31360, AT4G31410, AT4G31450, AT4G31460, AT4G31640, AT4G31660, AT4G31740,
AT4G31830, AT4G31880, AT4G31930, AT4G32000, AT4G32020, AT4G32030, AT4G32110, AT4G32140, AT4G32160, AT4G32175, AT4G32290, AT4G32295, AT4G32330, AT4G32340, AT4G32360, AT4G32378, AT4G32440, AT4G32470, AT4G32510, AT4G32530, AT4G32600, AT4G32620, AT4G32670, AT4G32700, AT4G32780,
AT4G32785, AT4G32790, AT4G32800, AT4G32820, AT4G32860, AT4G32990, AT4G33070, AT4G33080, AT4G33110, AT4G33130, AT4G33150, AT4G33160, AT4G33170, AT4G33290, AT4G33380, AT4G33420, AT4G33440, AT4G33550, AT4G33590, AT4G33700, AT4G33740, AT4G33770, AT4G33780, AT4G33800, AT4G33830,
AT4G33840, AT4G33870, AT4G33890, AT4G33900, AT4G33960, AT4G33985, AT4G34090, AT4G34140, AT4G34180, AT4G34220, AT4G34320, AT4G34480, AT4G34500, AT4G34540, AT4G34555, AT4G34560, AT4G34588, AT4G34600, AT4G34630, AT4G34670, AT4G34750, AT4G34760, AT4G34770, AT4G34790, AT4G34800,
AT4G34881, AT4G34950, AT4G34975, AT4G35070, AT4G35110, AT4G35130, AT4G35240, AT4G35270, AT4G35295, AT4G35360, AT4G35370, AT4G35530, AT4G35720, AT4G35725, AT4G35733, AT4G35750, AT4G35820, AT4G35850, AT4G35905, AT4G35940, AT4G35985, AT4G35987, AT4G36032, AT4G36150, AT4G36170,
AT4G36270, AT4G36370, AT4G36430, AT4G36440, AT4G36460, AT4G36470, AT4G36520, AT4G36550, AT4G36560, AT4G36590, AT4G36600, AT4G36640, AT4G36750, AT4G36790, AT4G36840, AT4G36850, AT4G36925, AT4G36945, AT4G36970, AT4G36988, AT4G37022, AT4G37030, AT4G37080, AT4G37090, AT4G37095,
AT4G37100, AT4G37110, AT4G37180, AT4G37235, AT4G37240, AT4G37250, AT4G37280, AT4G37290, AT4G37295, AT4G37380, AT4G37510, AT4G37520, AT4G37530, AT4G37550, AT4G37553, AT4G37570, AT4G37608, AT4G37660, AT4G37690, AT4G37820, AT4G37860, AT4G37880, AT4G37900, AT4G37950, AT4G38030,
AT4G38050, AT4G38200, AT4G38340, AT4G38350, AT4G38370, AT4G38480, AT4G38520, AT4G38660, AT4G38670, AT4G38760, AT4G38780, AT4G38790, AT4G38810, AT4G38825, AT4G38950, AT4G39020, AT4G39060, AT4G39160, AT4G39170, AT4G39190, AT4G39195, AT4G39230, AT4G39240, AT4G39270, AT4G39345,
AT4G39360, AT4G39380, AT4G39420, AT4G39600, AT4G39630, AT4G39672, AT4G39675, AT4G39690, AT4G39700, AT4G39750, AT4G39753, AT4G39760, AT4G39780, AT4G39795, AT4G39840, AT4G39860, AT4G39900, AT4G39952, AT4G40011, AT4G40050, AT4G40080, AT5G01010, AT5G01020, AT5G01030, AT5G01050,
AT5G01140, AT5G01170, AT5G01175, AT5G01200, AT5G01210, AT5G01225, AT5G01260, AT5G01335, AT5G01365, AT5G01380, AT5G01430, AT5G01445, AT5G01660, AT5G01700, AT5G01715, AT5G01720, AT5G01732, AT5G01750, AT5G01860, AT5G01880, AT5G01881, AT5G01890, AT5G01910, AT5G01990, AT5G02220,
AT5G02330, AT5G02385, AT5G02430, AT5G02440, AT5G02460, AT5G02480, AT5G02550, AT5G02570, AT5G02580, AT5G02590, AT5G02760, AT5G02890, AT5G02910, AT5G02920, AT5G02950, AT5G03020, AT5G03110, AT5G03130, AT5G03140, AT5G03180, AT5G03230, AT5G03250, AT5G03310, AT5G03320, AT5G03330,
AT5G03380, AT5G03390, AT5G03430, AT5G03440, AT5G03460, AT5G03495, AT5G03580, AT5G03600, AT5G03610, AT5G03620, AT5G03640, AT5G03660, AT5G03668, AT5G03705, AT5G03750, AT5G03775, AT5G03795, AT5G03830, AT5G03850, AT5G03870, AT5G03890, AT5G03900, AT5G03905, AT5G03990, AT5G04045,
AT5G04080, AT5G04120, AT5G04210, AT5G04310, AT5G04320, AT5G04350, AT5G04460, AT5G04480, AT5G04550, AT5G04680, AT5G04730, AT5G04750, AT5G04780, AT5G04810, AT5G04860, AT5G04880, AT5G04885, AT5G04910, AT5G04980, AT5G05010, AT5G05090, AT5G05140, AT5G05190, AT5G05230, AT5G05240,
AT5G05310, AT5G05350, AT5G05365, AT5G05420, AT5G05530, AT5G05570, AT5G05650, AT5G05720, AT5G05790, AT5G05795, AT5G05830, AT5G05840, AT5G05965, AT5G06010, AT5G06020, AT5G06043, AT5G06060, AT5G06110, AT5G06125, AT5G06130, AT5G06180, AT5G06330, AT5G06360, AT5G06370, AT5G06380,
AT5G06470, AT5G06480, AT5G06560, AT5G06570, AT5G06610, AT5G06685, AT5G06750, AT5G06805, AT5G06970, AT5G07040, AT5G07152, AT5G07170, AT5G07260, AT5G07310, AT5G07322, AT5G07330, AT5G07400, AT5G07410, AT5G07490, AT5G07580, AT5G07620, AT5G07640, AT5G07675, AT5G07685, AT5G07790,
AT5G07800, AT5G07810, AT5G07940, AT5G07970, AT5G07980, AT5G08075, AT5G08139, AT5G08220, AT5G08230, AT5G08240, AT5G08350, AT5G08360, AT5G08430, AT5G08440, AT5G08450, AT5G08460, AT5G08520, AT5G08540, AT5G08630, AT5G08650, AT5G09210, AT5G09310, AT5G09340, AT5G09345, AT5G09445,
AT5G09450, AT5G09460, AT5G09461, AT5G09462, AT5G09463, AT5G09620, AT5G09755, AT5G09770, AT5G09780, AT5G09800, AT5G10020, AT5G10040, AT5G10110, AT5G10130, AT5G10235, AT5G10278, AT5G10290, AT5G10310, AT5G10350, AT5G10455, AT5G10504, AT5G10560, AT5G10570, AT5G10580, AT5G10625,
AT5G10650, AT5G10730, AT5G10750, AT5G10780, AT5G10820, AT5G10890, AT5G10950, AT5G10970, AT5G10980, AT5G11020, AT5G11080, AT5G11130, AT5G11140, AT5G11220, AT5G11242, AT5G11360, AT5G11410, AT5G11460, AT5G11470, AT5G11475, AT5G11560, AT5G11660, AT5G11750, AT5G11780, AT5G11840,
AT5G11870, AT5G11960, AT5G11970, AT5G11990, AT5G12043, AT5G12050, AT5G12060, AT5G12085, AT5G12190, AT5G12220, AT5G12310, AT5G12360, AT5G12410, AT5G12450, AT5G12460, AT5G12470, AT5G12890, AT5G12900, AT5G12910, AT5G12950, AT5G12970, AT5G13090, AT5G13140, AT5G13181, AT5G13225,
AT5G13240, AT5G13250, AT5G13370, AT5G13560, AT5G13590, AT5G13620, AT5G13760, AT5G13770, AT5G13880, AT5G14035, AT5G14090, AT5G14210, AT5G14230, AT5G14360, AT5G14370, AT5G14390, AT5G14410, AT5G14480, AT5G14495, AT5G14500, AT5G14580, AT5G14610, AT5G14700, AT5G14720, AT5G14790,
AT5G14880, AT5G14890, AT5G14920, AT5G14940, AT5G14970, AT5G15010, AT5G15070, AT5G15110, AT5G15120, AT5G15140, AT5G15265, AT5G15270, AT5G15300, AT5G15360, AT5G15390, AT5G15560, AT5G15640, AT5G15660, AT5G15680, AT5G15740, AT5G15790, AT5G15815, AT5G15845, AT5G15940, AT5G15950,
AT5G15990, AT5G16030, AT5G16090, AT5G16120, AT5G16230, AT5G16286, AT5G16450, AT5G16470, AT5G16550, AT5G16567, AT5G16590, AT5G16610, AT5G16680, AT5G16700, AT5G16720, AT5G16740, AT5G16800, AT5G16880, AT5G17070, AT5G17073, AT5G17080, AT5G17190, AT5G17270, AT5G17340, AT5G17410,
AT5G17440, AT5G17460, AT5G17470, AT5G17560, AT5G17570, AT5G17600, AT5G17650, AT5G17660, AT5G17720, AT5G17730, AT5G17760, AT5G17795, AT5G17830, AT5G17840, AT5G17847, AT5G17850, AT5G17900, AT5G17960, AT5G17980, AT5G18005, AT5G18065, AT5G18150, AT5G18160, AT5G18220, AT5G18260,
AT5G18310, AT5G18320, AT5G18340, AT5G18400, AT5G18403, AT5G18420, AT5G18460, AT5G18490, AT5G18500, AT5G18540, AT5G18550, AT5G18590, AT5G18610, AT5G18650, AT5G18720, AT5G18755, AT5G18770, AT5G18920, AT5G18950, AT5G18980, AT5G18990, AT5G19060, AT5G19090, AT5G19095, AT5G19120,
AT5G19130, AT5G19165, AT5G19172, AT5G19175, AT5G19250, AT5G19257, AT5G19473, AT5G19480, AT5G19485, AT5G19700, AT5G19720, AT5G19740, AT5G19750, AT5G19875, AT5G19880, AT5G19900, AT5G19960, AT5G20030, AT5G20045, AT5G20100, AT5G20220, AT5G20225, AT5G20260, AT5G20440, AT5G20460,
AT5G20580, AT5G20600, AT5G20610, AT5G20670, AT5G20700, AT5G20810, AT5G20820, AT5G20840, AT5G20885, AT5G20940, AT5G20950, AT5G21030, AT5G21090, AT5G21105, AT5G21110, AT5G21125, AT5G21222, AT5G21378, AT5G21535, AT5G21910, AT5G21950, AT5G21970, AT5G22090, AT5G22100, AT5G22150,
AT5G22160, AT5G22210, AT5G22310, AT5G22340, AT5G22390, AT5G22400, AT5G22430, AT5G22490, AT5G22530, AT5G22555, AT5G22560, AT5G22600, AT5G22620, AT5G22720, AT5G22730, AT5G22760, AT5G22780, AT5G22791, AT5G22850, AT5G22860, AT5G22870, AT5G22920, AT5G22930, AT5G22970, AT5G22990,
AT5G23027, AT5G23100, AT5G23110, AT5G23170, AT5G23180, AT5G23235, AT5G23240, AT5G23280, AT5G23340, AT5G23350, AT5G23360, AT5G23370, AT5G23380, AT5G23390, AT5G23400, AT5G23405, AT5G23430, AT5G23460, AT5G23480, AT5G23575, AT5G23665, AT5G23680, AT5G23700, AT5G23760, AT5G23830,
AT5G23989, AT5G24060, AT5G24070, AT5G24130, AT5G24155, AT5G24190, AT5G24200, AT5G24220, AT5G24250, AT5G24260, AT5G24313, AT5G24320, AT5G24390, AT5G24430, AT5G24460, AT5G24570, AT5G24580, AT5G24600, AT5G24680, AT5G24735, AT5G24760, AT5G24830, AT5G24840, AT5G24870, AT5G24890,
AT5G24940, AT5G24990, AT5G25050, AT5G25102, AT5G25210, AT5G25240, AT5G25270, AT5G25280, AT5G25290, AT5G25360, AT5G25410, AT5G25415, AT5G25490, AT5G25500, AT5G25560, AT5G25590, AT5G25615, AT5G25625, AT5G25757, AT5G25770, AT5G25800, AT5G25820, AT5G25840, AT5G25960, AT5G26080,
AT5G26090, AT5G26160, AT5G26220, AT5G26233, AT5G26250, AT5G26262, AT5G26280, AT5G26286, AT5G26300, AT5G26330, AT5G26610, AT5G26617, AT5G26620, AT5G26622, AT5G26630, AT5G26670, AT5G26673, AT5G26710, AT5G26730, AT5G26740, AT5G26770, AT5G26800, AT5G26810, AT5G26840, AT5G26848,
AT5G27220, AT5G27238, AT5G27370, AT5G27530, AT5G27603, AT5G27606, AT5G27690, AT5G27700, AT5G27705, AT5G27750, AT5G27800, AT5G27860, AT5G27900, AT5G27902, AT5G27930, AT5G27970, AT5G28000, AT5G28040, AT5G28052, AT5G28140, AT5G28145, AT5G28170, AT5G28190, AT5G28225, AT5G28230,
AT5G28237, AT5G28253, AT5G28260, AT5G28262, AT5G28280, AT5G28285, AT5G28300, AT5G28400, AT5G28450, AT5G28465, AT5G28470, AT5G28487, AT5G28497, AT5G28500, AT5G28515, AT5G28523, AT5G28524, AT5G28525, AT5G28535, AT5G28545, AT5G28560, AT5G28580, AT5G28600, AT5G28642, AT5G28644,
AT5G28662, AT5G28664, AT5G28690, AT5G28700, AT5G28720, AT5G28765, AT5G28823, AT5G28830, AT5G28850, AT5G28865, AT5G28880, AT5G28886, AT5G28888, AT5G28890, AT5G28894, AT5G28897, AT5G28910, AT5G28916, AT5G28920, AT5G28927, AT5G28935, AT5G28970, AT5G29015, AT5G29026, AT5G29030,
AT5G29033, AT5G29058, AT5G29075, AT5G29550, AT5G29613, AT5G29624, AT5G29807, AT5G29890, AT5G30060, AT5G30390, AT5G30490, AT5G30495, AT5G30532, AT5G30584, AT5G30628, AT5G31302, AT5G31804, AT5G32410, AT5G32450, AT5G32569, AT5G32605, AT5G32616, AT5G32654, AT5G32678, AT5G32690,
AT5G32702, AT5G33070, AT5G33251, AT5G33253, AT5G33270, AT5G33280, AT5G33285, AT5G33300, AT5G33315, AT5G33330, AT5G33365, AT5G33370, AT5G33381, AT5G33402, AT5G33405, AT5G33410, AT5G33421, AT5G33428, AT5G33432, AT5G33624, AT5G33715, AT5G34840, AT5G34847, AT5G34849, AT5G34852,
AT5G34854, AT5G34867, AT5G34871, AT5G34880, AT5G34882, AT5G34900, AT5G34903, AT5G34925, AT5G34930, AT5G34945, AT5G34960, AT5G35073, AT5G35100, AT5G35110, AT5G35111, AT5G35118, AT5G35120, AT5G35130, AT5G35160, AT5G35170, AT5G35180, AT5G35207, AT5G35280, AT5G35339, AT5G35341,
AT5G35400, AT5G35413, AT5G35416, AT5G35420, AT5G35425, AT5G35430, AT5G35460, AT5G35470, AT5G35475, AT5G35525, AT5G35526, AT5G35540, AT5G35560, AT5G35580, AT5G35601, AT5G35605, AT5G35610, AT5G35688, AT5G35710, AT5G35720, AT5G35730, AT5G35732, AT5G35735, AT5G35736, AT5G35737,
AT5G35753, AT5G35760, AT5G35780, AT5G35800, AT5G35860, AT5G35880, AT5G35910, AT5G35912, AT5G35914, AT5G35926, AT5G35930, AT5G35932, AT5G35945, AT5G35950, AT5G35960, AT5G35965, AT5G35970, AT5G36001, AT5G36015, AT5G36080, AT5G36090, AT5G36160, AT5G36190, AT5G36200, AT5G36223,
AT5G36226, AT5G36260, AT5G36275, AT5G36290, AT5G36296, AT5G36297, AT5G36300, AT5G36903, AT5G36930, AT5G36937, AT5G36960, AT5G36990, AT5G37017, AT5G37072, AT5G37080, AT5G37110, AT5G37140, AT5G37175, AT5G37240, AT5G37250, AT5G37310, AT5G37330, AT5G37360, AT5G37380, AT5G37445,
AT5G37476, AT5G37478, AT5G37480, AT5G37520, AT5G37530, AT5G37540, AT5G37710, AT5G37732, AT5G37750, AT5G37790, AT5G37795, AT5G37840, AT5G37860, AT5G37875, AT5G37880, AT5G37890, AT5G37900, AT5G37940, AT5G37960, AT5G37970, AT5G38000, AT5G38010, AT5G38035, AT5G38037, AT5G38070,
AT5G38080, AT5G38096, AT5G38100, AT5G38170, AT5G38200, AT5G38210, AT5G38212, AT5G38230, AT5G38260, AT5G38270, AT5G38300, AT5G38310, AT5G38393, AT5G38440, AT5G38460, AT5G38510, AT5G38540, AT5G38550, AT5G38570, AT5G38650, AT5G38690, AT5G38760, AT5G38780, AT5G38820, AT5G38840,
AT5G38910, AT5G38930, AT5G38960, AT5G38975, AT5G38980, AT5G39090, AT5G39205, AT5G39230, AT5G39240, AT5G39245, AT5G39250, AT5G39380, AT5G39410, AT5G39430, AT5G39471, AT5G39473, AT5G39480, AT5G39490, AT5G39493, AT5G39532, AT5G39581, AT5G39770, AT5G39785, AT5G39850, AT5G39870,
AT5G39880, AT5G39910, AT5G40000, AT5G40040, AT5G40060, AT5G40130, AT5G40140, AT5G40150, AT5G40155, AT5G40250, AT5G40270, AT5G40300, AT5G40310, AT5G40316, AT5G40450, AT5G40460, AT5G40470, AT5G40540, AT5G40620, AT5G40630, AT5G40640, AT5G40690, AT5G40710, AT5G40720, AT5G40750,
AT5G40810, AT5G40860, AT5G40910, AT5G40920, AT5G40960, AT5G40970, AT5G40980, AT5G41030, AT5G41060, AT5G41100, AT5G41110, AT5G41120, AT5G41130, AT5G41140, AT5G41180, AT5G41190, AT5G41310, AT5G41350, AT5G41380, AT5G41400, AT5G41420, AT5G41440, AT5G41450, AT5G41470, AT5G41580,
AT5G41605, AT5G41612, AT5G41620, AT5G41640, AT5G41685, AT5G41690, AT5G41710, AT5G41720, AT5G41740, AT5G41750, AT5G41760, AT5G41761, AT5G41765, AT5G41780, AT5G41800, AT5G41970, AT5G41980, AT5G42053, AT5G42146, AT5G42170, AT5G42190, AT5G42200, AT5G42210, AT5G42232, AT5G42235,
AT5G42250, AT5G42265, AT5G42280, AT5G42310, AT5G42350, AT5G42360, AT5G42370, AT5G42405, AT5G42560, AT5G42570, AT5G42591, AT5G42610, AT5G42620, AT5G42640, AT5G42655, AT5G42660, AT5G42670, AT5G42677, AT5G42680, AT5G42720, AT5G42730, AT5G42825, AT5G42860, AT5G42895, AT5G42930,
AT5G42940, AT5G42950, AT5G42965, AT5G43000, AT5G43066, AT5G43150, AT5G43180, AT5G43200, AT5G43210, AT5G43240, AT5G43403, AT5G43410, AT5G43420, AT5G43535, AT5G43620, AT5G43680, AT5G43745, AT5G43755, AT5G43790, AT5G43800, AT5G43870, AT5G43910, AT5G43960, AT5G44005, AT5G44040,
AT5G44060, AT5G44065, AT5G44080, AT5G44150, AT5G44170, AT5G44300, AT5G44306, AT5G44320, AT5G44350, AT5G44390, AT5G44400, AT5G44416, AT5G44418, AT5G44470, AT5G44550, AT5G44565, AT5G44568, AT5G44570, AT5G44572, AT5G44574, AT5G44578, AT5G44582, AT5G44585, AT5G44630, AT5G44660,
AT5G44680, AT5G44720, AT5G44730, AT5G44760, AT5G44770, AT5G44910, AT5G44940, AT5G45000, AT5G45030, AT5G45095, AT5G45113, AT5G45120, AT5G45170, AT5G45190, AT5G45200, AT5G45210, AT5G45220, AT5G45230, AT5G45240, AT5G45275, AT5G45280, AT5G45310, AT5G45320, AT5G45350, AT5G45480,
AT5G45540, AT5G45570, AT5G45640, AT5G45690, AT5G45700, AT5G45720, AT5G45745, AT5G45790, AT5G45920, AT5G45950, AT5G45973, AT5G46000, AT5G46013, AT5G46030, AT5G46040, AT5G46080, AT5G46115, AT5G46120, AT5G46150, AT5G46170, AT5G46200, AT5G46220, AT5G46295, AT5G46300, AT5G46500,
AT5G46530, AT5G46550, AT5G46580, AT5G46595, AT5G46610, AT5G46620, AT5G46645, AT5G46660, AT5G46710, AT5G46730, AT5G46780, AT5G46840, AT5G46850, AT5G46874, AT5G46890, AT5G46910, AT5G46915, AT5G46970, AT5G47020, AT5G47050, AT5G47060, AT5G47070, AT5G47130, AT5G47150, AT5G47160,
AT5G47170, AT5G47180, AT5G47210, AT5G47430, AT5G47510, AT5G47540, AT5G47610, AT5G47660, AT5G47700, AT5G47730, AT5G47740, AT5G47818, AT5G47860, AT5G47900, AT5G47928, AT5G47940, AT5G47950, AT5G47980, AT5G48020, AT5G48060, AT5G48110, AT5G48175, AT5G48200, AT5G48290, AT5G48385,
AT5G48460, AT5G48465, AT5G48490, AT5G48500, AT5G48510, AT5G48515, AT5G48560, AT5G48605, AT5G48610, AT5G48630, AT5G48650, AT5G48660, AT5G48675, AT5G48680, AT5G48710, AT5G48750, AT5G48790, AT5G48800, AT5G48860, AT5G48970, AT5G48980, AT5G49015, AT5G49090, AT5G49100, AT5G49110,
AT5G49120, AT5G49170, AT5G49215, AT5G49250, AT5G49260, AT5G49280, AT5G49320, AT5G49350, AT5G49370, AT5G49380, AT5G49410, AT5G49465, AT5G49470, AT5G49525, AT5G49530, AT5G49540, AT5G49610, AT5G49665, AT5G49680, AT5G49690, AT5G49700, AT5G49800, AT5G49850, AT5G49860, AT5G49870,
AT5G49900, AT5G49950, AT5G49960, AT5G49990, AT5G50010, AT5G50011, AT5G50012, AT5G50020, AT5G50040, AT5G50050, AT5G50070, AT5G50090, AT5G50100, AT5G50115, AT5G50120, AT5G50130, AT5G50150, AT5G50190, AT5G50290, AT5G50310, AT5G50340, AT5G50350, AT5G50410, AT5G50420, AT5G50460,
AT5G50780, AT5G50801, AT5G50805, AT5G50860, AT5G50900, AT5G50915, AT5G50990, AT5G51055, AT5G51110, AT5G51190, AT5G51195, AT5G51260, AT5G51270, AT5G51300, AT5G51360, AT5G51410, AT5G51470, AT5G51490, AT5G51510, AT5G51530, AT5G51560, AT5G51570, AT5G51590, AT5G51610, AT5G51670,
AT5G51740, AT5G51770, AT5G51790, AT5G51795, AT5G51800, AT5G51812, AT5G51840, AT5G51880, AT5G51920, AT5G51930, AT5G52010, AT5G52020, AT5G52050, AT5G52070, AT5G52145, AT5G52280, AT5G52390, AT5G52430, AT5G52480, AT5G52495, AT5G52680, AT5G52710, AT5G52730, AT5G52740, AT5G52750,
AT5G52770, AT5G52820, AT5G52840, AT5G52882, AT5G52901, AT5G52990, AT5G53020, AT5G53030, AT5G53140, AT5G53144, AT5G53410, AT5G53420, AT5G53451, AT5G53486, AT5G53500, AT5G53570, AT5G53600, AT5G53680, AT5G53730, AT5G53740, AT5G53750, AT5G53770, AT5G53775, AT5G53790, AT5G53800,
AT5G53830, AT5G53880, AT5G53930, AT5G54020, AT5G54067, AT5G54090, AT5G54145, AT5G54210, AT5G54220, AT5G54240, AT5G54360, AT5G54400, AT5G54410, AT5G54569, AT5G54660, AT5G54720, AT5G54930, AT5G54950, AT5G54980, AT5G55010, AT5G55140, AT5G55270, AT5G55430, AT5G55508, AT5G55530,
AT5G55550, AT5G55560, AT5G55565, AT5G55670, AT5G55800, AT5G55830, AT5G55855, AT5G55856, AT5G55860, AT5G55870, AT5G55896, AT5G55950, AT5G56040, AT5G56050, AT5G56060, AT5G56075, AT5G56120, AT5G56200, AT5G56220, AT5G56240, AT5G56260, AT5G56310, AT5G56380, AT5G56430, AT5G56440,
AT5G56460, AT5G56530, AT5G56544, AT5G56570, AT5G56590, AT5G56690, AT5G56790, AT5G56830, AT5G56840, AT5G56865, AT5G56880, AT5G56890, AT5G56910, AT5G56920, AT5G56960, AT5G56975, AT5G56990, AT5G57010, AT5G57035, AT5G57040, AT5G57060, AT5G57070, AT5G57080, AT5G57100, AT5G57123,
AT5G57126, AT5G57130, AT5G57150, AT5G57181, AT5G57210, AT5G57330, AT5G57391, AT5G57400, AT5G57480, AT5G57500, AT5G57510, AT5G57567, AT5G57580, AT5G57610, AT5G57625, AT5G57655, AT5G57670, AT5G57710, AT5G57720, AT5G57730, AT5G57790, AT5G57840, AT5G57860, AT5G57887, AT5G57910,
AT5G58000, AT5G58030, AT5G58100, AT5G58110, AT5G58120, AT5G58160, AT5G58200, AT5G58300, AT5G58330, AT5G58375, AT5G58390, AT5G58410, AT5G58495, AT5G58530, AT5G58540, AT5G58610, AT5G58680, AT5G58787, AT5G58900, AT5G58950, AT5G59000, AT5G59020, AT5G59050, AT5G59070, AT5G59080,
AT5G59105, AT5G59110, AT5G59260, AT5G59350, AT5G59360, AT5G59390, AT5G59450, AT5G59470, AT5G59540, AT5G59662, AT5G59732, AT5G59740, AT5G59770, AT5G59790, AT5G59990, AT5G60142, AT5G60160, AT5G60370, AT5G60400, AT5G60430, AT5G60460, AT5G60520, AT5G60530, AT5G60548, AT5G60553,
AT5G60590, AT5G60630, AT5G60670, AT5G60700, AT5G60710, AT5G60730, AT5G60750, AT5G60760, AT5G60820, AT5G60945, AT5G60966, AT5G60980, AT5G61090, AT5G61120, AT5G61190, AT5G61290, AT5G61300, AT5G61330, AT5G61412, AT5G61470, AT5G61490, AT5G61530, AT5G61560, AT5G61570, AT5G61590,
AT5G61680, AT5G61890, AT5G61970, AT5G61997, AT5G62030, AT5G62080, AT5G62130, AT5G62140, AT5G62150, AT5G62260, AT5G62350, AT5G62420, AT5G62550, AT5G62576, AT5G62580, AT5G62620, AT5G62623, AT5G62660, AT5G62710, AT5G62770, AT5G62800, AT5G62820, AT5G62865, AT5G62890, AT5G62900,
AT5G62910, AT5G62950, AT5G62960, AT5G63040, AT5G63060, AT5G63135, AT5G63180, AT5G63190, AT5G63220, AT5G63230, AT5G63260, AT5G63410, AT5G63550, AT5G63620, AT5G63640, AT5G63710, AT5G63905, AT5G63941, AT5G64030, AT5G64130, AT5G64190, AT5G64220, AT5G64341, AT5G64342, AT5G64343,
AT5G64401, AT5G64430, AT5G64600, AT5G64650, AT5G64690, AT5G64710, AT5G64816, AT5G64855, AT5G64880, AT5G65040, AT5G65130, AT5G65170, AT5G65180, AT5G65207, AT5G65220, AT5G65240, AT5G65260, AT5G65300, AT5G65305, AT5G65340, AT5G65440, AT5G65470, AT5G65575, AT5G65590, AT5G65600,
AT5G65650, AT5G65660, AT5G65676, AT5G65685, AT5G65687, AT5G65920, AT5G65925, AT5G65980, AT5G66050, AT5G66180, AT5G66310, AT5G66340, AT5G66370, AT5G66430, AT5G66440, AT5G66455, AT5G66550, AT5G66560, AT5G66580, AT5G66600, AT5G66607, AT5G66650, AT5G66658, AT5G66710, AT5G66770,
AT5G66815, AT5G66816, AT5G66817, AT5G66820, AT5G66840, AT5G66930, AT5G66950, AT5G67000, AT5G67020, AT5G67040, AT5G67050, AT5G67090, AT5G67120, AT5G67200, AT5G67265, AT5G67290, AT5G67350, AT5G67430, AT5G67460, AT5G67490, AT5G67550, AT5G67640, ATARD2, ATAUX2-11, ATB BETA,
ATB' DELTA, ATB' GAMMA, ATBETAFRUCT4, ATBFRUCT1, ATBRXL2, ATC, AtCDC48B, AtCDC48C, ATCES1, ATCHR12, ATCHX1, ATCOAE, ATCRT1, ATCSA-1, ATCSLC08, ATCTH, ATDOF4.2, ATE1, ATE2F2, ATFP8, ATG18G, ATG8E, ATGP4, ATH1, ATHB-15,
ATHB13, AtHB23, ATHB54, ATHM3, ATHXK4, AtIPCS1, AtIPCS2, ATK2, ATK3, ATK4, AtkdsA1, ATL2, ATL3, ATL4, ATL43, ATL4H, ATL5, ATL8, ATL9, ATLIG4, ATLP-1, ATM, ATM1, ATMAK3, ATMND1

Transcription factor: OBP3 (AT3G55370)
